PMC10136533__F3
Homo sapiens, Harmonizome dataset PFOCR Pathway Figure Associations 2024

OTUD5 is involved in the development of cancer (see also Table 1) (Pathway Figure Optical Character Recognition, )

Study: PMC10136533
Link: https://pfocr.wikipathways.org/figures/PMC10136533__F3.html
Set type: pathway
Association: protein-pathway associations extracted from figures in published literature
Measurement: association by literature curation

Genes (10):
- TP53 (tumor protein p53)
- CCR2 (C-C motif chemokine receptor 2)
- PDCD5 (programmed cell death 5)
- TRIM25 (tripartite motif containing 25)
- RNF186 (ring finger protein 186)
- DEPTOR (DEP domain containing MTOR interacting protein)
- PTEN (phosphatase and tensin homolog)
- PML (PML nuclear body scaffold)
- MTOR (mechanistic target of rapamycin kinase)
- OTUD5 (OTU deubiquitinase 5)
